Organism: Rattus norvegicus
Source: Rat Genome Database disease ontology annotations
Evidence codes: ISO sequence orthology

Genes annotated directly (1):
- Snrpe (small nuclear ribonucleoprotein polypeptide E): ISO from OMIM; ISO from ClinVar PMID:23246290

Disease: hypotrichosis 11
A hypotrichosis that has material basis in a autosomal dominant mutation of the SNRPE gene on chromosome 1q32.1.
Identifier: DOID:0110708
Synonyms: HYPT11; SNRPE-RELATED DISORDER
Parent terms: is a autosomal dominant disease; is a hypotrichosis
